Epigenetic regulation by WDR5-containing histone modifying complexes
Rattus norvegicus, Reactome, Enrichment Map gene sets

Identifier: R-RNO-9917777.1
Note: members projected from human orthologs

Genes (92):
- Med20 (mediator complex subunit 20)
- Setd1a (SET domain containing 1A, histone lysine methyltransferase)
- Cdk5 (cyclin-dependent kinase 5)
- Med27 (mediator complex subunit 27)
- Akap8l (A-kinase anchoring protein 8 like)
- Wdr5 (WD repeat domain 5)
- Phf20 (PHD finger protein 20)
- Kat14 (lysine acetyltransferase 14)
- Abl1 (ABL proto-oncogene 1, non-receptor tyrosine kinase)
- H2ac10 (H2A clustered histone 10)
- Ppargc1a (PPARG coactivator 1 alpha)
- Wdr82 (WD repeat domain 82)
- Ppargc1b (PPARG coactivator 1 beta)
- Kat2b (lysine acetyltransferase 2B)
- Med12 (mediator complex subunit 12)
- Ash2l (ASH2 like histone lysine methyltransferase complex subunit)
- Crebbp (CREB binding lysine acetyltransferase)
- Hist1h2bq (histone cluster 1 H2B family member Q)
- Rbbp5 (RB binding protein 5, histone lysine methyltransferase complex subunit)
- Sgf29 (SAGA complex associated factor 29)
- Rxra (retinoid X receptor alpha)
- Med14 (mediator complex subunit 14)
- Ccnc (cyclin C)
- Med4 (mediator complex subunit 4)
- H2ab2 (H2A.B variant histone 2)
- Kmt2a (lysine methyltransferase 2A)
- Med24 (mediator complex subunit 24)
- Rb1 (RB transcriptional corepressor 1)
- Kat2a (lysine acetyltransferase 2A)
- Hist1h2bo (histone cluster 1 H2B family member O)
- Med23 (mediator complex subunit 23)
- Ajuba (ajuba LIM protein)
- Psip1 (PC4 and SRSF1 interacting protein 1)
- Pagr1 (Paxip1-associated glutamate-rich protein 1)
- Ncoa4 (nuclear receptor coactivator 4)
- Sirt1 (sirtuin 1)
- Bod1l1 (biorientation of chromosomes in cell division 1-like 1)
- Tasp1 (taspase 1)
- Med17 (mediator complex subunit 17)
- H2ac4 (H2A clustered histone 4)
- Ncoa2 (nuclear receptor coactivator 2)
- Gps2 (G protein pathway suppressor 2)
- Ep300 (EP300 lysine acetyltransferase)
- Zzz3 (zinc finger, ZZ-type containing 3)
- Med10 (mediator complex subunit 10)
- H3c15 (H3 clustered histone 15)
- ENSRNOG00000062927
- Tada3 (transcriptional adaptor 3)
- Kmt2b (lysine methyltransferase 2B)
- Med1 (mediator complex subunit 1)
- H2ac18 (H2A clustered histone 18)
- Dr1 (down-regulator of transcription 1)
- Med31 (mediator complex subunit 31)
- Hist1h2bc
- Ncoa3 (nuclear receptor coactivator 3)
- Setd1b (SET domain containing 1B, histone lysine methyltransferase)
- Med13 (mediator complex subunit 13)
- Med30 (mediator complex subunit 30)
- H2az2 (H2A.Z variant histone 2)
- Kansl3 (KAT8 regulatory NSL complex subunit 3)
- Tbl1x (transducin (beta)-like 1 X-linked)
- Med16 (mediator complex subunit 16)
- H2aj (H2A.J histone)
- Kansl1 (KAT8 regulatory NSL complex subunit 1)
- Phf20l1 (PHD finger protein 20-like 1)
- Ogt (O-linked N-acetylglucosamine (GlcNAc) transferase)
- ENSRNOG00000066901
- Hdac3 (histone deacetylase 3)
- Ncor2 (nuclear receptor co-repressor 2)
- Yeats2 (YEATS domain containing 2)
- Kmt2c (lysine methyltransferase 2C)
- Mbip (MAP3K12 binding inhibitory protein 1)
- Kansl2 (KAT8 regulatory NSL complex subunit 2)
- Med6 (mediator complex subunit 6)
- Kat8 (lysine acetyltransferase 8)
- H4c1 (H4 clustered histone 1)
- H2bc1 (H2B clustered histone 1)
- H2bc27 (H2B clustered histone 27)
- Men1 (menin 1)
- H3f3b (H3.3 histone B)
- Tbl1xr1 (TBL1X/Y related 1)
- Mcrs1 (microspherule protein 1)
- Tada2a (transcriptional adaptor 2A)
- H2bc12 (H2B clustered histone 12)
- Paxip1 (PAX interacting protein 1)
- H2ax (H2A.X variant histone)
- Cxxc1 (CXXC finger protein 1)
- Pparg (peroxisome proliferator-activated receptor gamma)
- Ncoa1 (nuclear receptor coactivator 1)
- Hcfc1 (host cell factor C1)
- Hcfc2 (host cell factor C2)
- Cdk8 (cyclin-dependent kinase 8)
